PFDN1
Homo sapiens, miEAA, miRTarBase mature

microRNAs (2):
hsa-miR-1-3p, hsa-miR-122-5p
